# NR2C2 (nuclear receptor subfamily 2 group C member 2)

Organism: Homo sapiens
Source: ChEA3, ReMap ChIP-seq library
Content: genes near the strongest ChIP-seq peaks of the factor, merged over experiments

Putative targets (1453):
MRPL53 TTC31 CCDC142 MOGS GPR137 WBP1 INO80B-WBP1 INO80B MT-ND4 MT-ND4L MT-TR MT-ND3 MT-TG MT-CO3 MT-TH MT-TS2 MT-TL2 MT-ND5 MT-ATP6 MT-ATP8 MT-TK MT-CO2 MT-TD MT-TS1 MT-CO1
MT-TY MT-TC MT-TN MT-TA MT-TW BAD MT-ND2 MT-TM MT-TQ MT-ND6 MT-TI MT-TE MT-CYB WDR46 MIR6834 PFDN6 MT-ND1 MT-TL1 LASP1 MT-TT MT-TP MIR6873 CCDC71 MT-RNR2 MT-TV
ZNF48 MT-RNR1 RGL2 MT-TF MYL11 KCNK4 TBC1D10B MRPL20 RN7SL657P LBX2-AS1 CCNL2 LBX2 DDIT4 DDIT4-AS1 PLCB3 B3GALT4 TRAPPC4 UBE2M MZF1-AS1 CHMP2A RPS25 ZNHIT2 ZNF764 KLHDC8B ZC3H10
ESYT1 RPL41 TM7SF2 CENATAC DUS1L CATSPERZ LAMB2 TAPBP RPL23 PPP1R14B SMARCD2 VPS52 RPS18 MRPL49 FAU MIR4754 RPS5 SNORA21 RFNG RRP12 PGAM1 FTSJ3 MIR6807 MAP3K11 ADAT3
SCAMP4 PCNX3 MZF1 ESRRA SNORA21B PCGF1 PSMC5 CD2BP2 GPS1 ZBTB22 COASY POLR2G AURKAIP1 ZNF837 TAF6L CLCN6 KAT8 HSD17B1 PHF12 MTHFR NDUFS6 MRPL36 PIPOX ZNF747 PRCC
ZSWIM1 TRIB3 RWDD2B ZNF688 ATP5ME BCL2L12 IRF3 SEPTIN1 RNF225 ZBTB3 PSMA5 PCBP2 NEDD8 GMPR2 NEDD8-MDP1 MYL5 TAOK3 STOML2 FBXL19 GSK3A MIR6751 RTKN SUDS3 FBXL19-AS1 SYCE3
USP16 ZNF513 KLHDC7B FKBP2 PCBP1 CATSPERH TRIM28 RPS26 VPS51 SPATA25 LINC00963 RN7SL525P ZBTB6 BCKDK TLX2 ZGPAT ARFRP1 KMT5A USP19 CTSA MRPL24 LYSMD1 DAXX PIGO EIPR1
SMYD5 GANAB LINC02560 PA2G4 NEURL2 LIN37 MLX B4GALT1-AS1 POLD1 INTS5 SLC37A4 B4GALT1 TRAPPC12 NAGLU ZNF524 PRMT1 KDM6B ANAPC15 TMOD4 MIR6790 FIZ1 CHCHD1 SCAF1 MIR4690 POFUT4
ZNF584 PCYT2 IMMT GTF2F1 DPH7 ZNF865 EIF1AD BANF1 SNX17 EIF2B4 SIPA1 PCBP1-AS1 MLST8 U2AF1L4 SLC49A3 IKZF4 SIRT7 PSENEN SYVN1 EHBP1L1 TNFRSF6B ARRDC1-AS1 C11orf98 CSKMT SNORA57
EHMT1 H2AC11 UBE2T H2BC11 MIR6885 CHKB-CPT1B PPP1R12B CHKB-DT ZMYND19 ZBTB26 GCN1 DDA1 CASKIN1 FOLR3 ABHD8 PRSS8 MIR4779 THBS3 RRAS CPT1B ZSWIM3 MTX1 NACA ARRDC1 BSDC1
DRC7 FAM89B ACOT8 NPB ELP5 MRPL35 GABARAP UQCC3 ANKRD65 ZBTB45 IFT20 MAFG TNFAIP1 MILIP RNA5SP478 MYG1 CTDNEP1 IGFLR1 LINC00656 DRC10 TPCN1 MRPS10 POPDC2 SHC1 ERF
CKS1B PHF23 DHX35 ZNRD2 ZNRD2-DT RPLP0 PXN-AS1 H4C9 TIMMDC1 PCBP2-OT1 MIR4258 PLA2G15 ZMYND8 COX17 ZFPL1 KCNK7 LAMTOR1 SBNO2 TBC1D31 TMEM179B CDCA5 ABHD17A LTN1 ATP5PF BAZ1B
C1QTNF12 ARL8A BCL7B HSPB6 DERL1 PROSER3 GABPA STK11 TINF2 PRKACA ZSWIM8 LBHD1 GPS2 CLNS1A RNU4ATAC15P BRICD5 SAMD1 RNF121 MIR661 SPMAP1 TOMM40 SEC24C ZNF784 PRR13 MANBAL
CFAP61 ALYREF C6orf47 CSNK2B HEATR6 LINC00102 CIMAP1B LCMT1-AS1 ZNF580 NAA20 LCMT1 TYMP ZNF581 GPANK1 ESRP2 RPF1 TMA7 ANAPC11 C6orf47-AS1 CCDC51 PHF5A LTBP3 CRTC2 DVL2 BNIP2
ACO2 ZNF77 PRPF6 MAP2K5 SREBF1 PNMT ZNF768 SYF2 SAMD10 UBE2G2 PGP NAPSA PFDN5 SCO2 MIR6748 MIR5088 SART1 JSRP1 C19orf67 OAZ1 EXOSC1 RC3H2 LINC01424 ZDHHC16 PTPN7
KDM5A CCDC77 SF3B4 IDH1 TCAP MRPL33 BAG6 PIKFYVE VKORC1 TRMT112 PRDX5 SRP72 ADGRG3 APOM CCDC106 CSTF1 AURKA VPS72 PSPN MDP1 MIR6737 HSPA5 HSD17B6 WFDC21P PSMC2
PRIM1 DNAJC2 FLAD1 SORT1 SCAP PMPCB ZNF487 DPP9 NOL7 SNRNP200 ZNF785 NDUFB7 ZNF3 VEGFB OTUB1 EXOSC4 DUS3L ZNF512B TMEM223 CIRBP-AS1 TBC1D22A DCXR LY6G5B MIR6847 SV2A
B3GALT6 NEK9 RPL29 MIR4321 FBXL12 UBL5 PPIH AMH SDF4 CST6 GPAA1 MIR4638 NUCB1 CHMP4A SPPL2B LSM7 AFG2A TRIM41 MYL6B C9orf85 NUDT6 MED22 SURF6 RPL7A SNORD24
SNORD36B SNORD36A SNORD36C MIR6514 DFFA SPATA2 MAF1 ZNF341-AS1 PTAR1 TMEM278 SURF2 COX8A SMIM1 CHMP4B MRPS16 SURF1 ARL6IP6 PEX14 MIR6773 PRPF4 CDC26 PRPF40A TENT2 ATP11A CYC1
IL23A KHDC4 ABHD17B H2BC12 PAN2 PRADC1 GTF3C2 TULP2 PPM1B TMEM88 CCT7 RPL35 HDGF CRNKL1 PCSK6-AS1 ARPC5L SNORD96A TBCD H2AC12 RNU5E-4P UBE2J2 QARS SNORD95 TTC9C MRPS28
WTAP PLEKHJ1 ZNF227 PIGC DHX33 SKIDA1 RNU5E-1 ATOSB TTLL1 GTF2A2 PPIL2 ATRIP MIR92B RAD23A TIMM8B TXNL1 SDHD MIR3143 CSNK1G1 ICAM1 RIC8B CREB3L4 CTR9 DNAJC9 NUP107
MRPL4 WDR7 MRPL43 SF3A2 TOB2 TCEA1 TWNK PIP5K1A RNU6-1337P EIF5A UBXN1 IDH1-AS1 MCRS1 NACC2 WDR18 ABHD14B PRPF40B ING4 ZNF384 ACY1 FAM174C ALKBH7 HNRNPUL2-BSCL2 RPL27 G6PD
PYGO2 MLLT10 SLC39A1 SBNO1 MIR8072 DNAJC9-AS1 HNRNPUL2 CWC15 POLL RN7SL574P KDM4D ARIH2 ISG20L2 ERBB2 SCNM1 MAD2L1BP DBP TIPE2 MIR6789 GTPBP2 RN7SL693P FAM193B RPS21 DPH2 MUC1
ARIH2OS ICAM5 SIGIRR PMS1 NFS1 PEX16 METTL25B LINC01786 EYA3 SLC35F6 CENPA RPL18 ROMO1 DNAJC14 CYB5D1 ORMDL1 CYREN ICAM4 SPHK2 SNORD3J STARD3 MIR4489 RXFP4 MALAT1 PAK4
FAM114A2 RNU6-45P FIBP CCDC85B MFAP3 NEURL4 NRSN2-AS1 DICER1-AS1 MIR324 E4F1 DENND4B SYTL1 ARHGDIA RNU4ATAC18P ZNF446 WDR97 DICER1 FEM1A DNAJA2 ZNF225 CIAO1 PPT2-EGFL8 TMEM248 MIR6515 SRCAP
ATP5F1D PSMD9 CRK PRSS53 PPT2 TMEM127 ZBTB43 IKBKG PSMC3IP SHARPIN PPIL1 RN7SL470P LENEP DQX1 PRRT1 NR2C2 MTPN MIR6089 ZNF234 RPS6KC1 FGD5-AS1 RPS14 CALR CIRBP SPG7
MIR6721 RACK1 ZNF771 NFE2 ANKRD11 COPZ1 EGFL8 LINC00880 SP2 PCGF3 PLXNB1 TMEM167B MIR6890 MIDN AGPAT1 GPR20 ARHGAP45 COPS6 NME1 MIGA1 NME1-NME2 NOTO ASXL1 CIC RNF5
WFIKKN1 MRPL48 FANCG SUOX RNA5SP473 JUNB RNA5SP21 SP6 TASOR2 S100PBP NR2F6 SEC11A FARSA NRSN2 TSSK4 CBARP MRPL34 YARS1 SUSD6 NEAT1 ATP6V0B TOR1A MIR1227 PSMD14 ZNF529-AS1
TMED10 RABGAP1 RBM8A LARGE2 ZNF689 ZNF497 MIR6833 ECSIT MRPS18A RNU6-1043P HS1BP3-IT1 SACK1E DLG4 ARCN1 CTF1 LRIF1 GDF15 MXRA8 RAD54L PEAK3 PIN1 FOSL1 C6orf89 SNRPF MORN2
DDAH2 EIF3M IMPACT PSMB7 KNOP1 NUP37 RPL34 LNP1 ACBD3 COX15 RPS20 ALKBH1 DHX57 CERNA3 PARL KIAA0825 TAF2 THAP1 SLIRP BRD9 HIKESHI ERI3 NFE2L2 SAP18 RPS3A
APOE MTRF1 NAA50 ZFR PARPBP RPL34-DT DNAJC11 AGPS NFXL1 FBXO36 LIX1L-AS1 RPRD1B GOLGB1 CNOT9 TRIP13 IFT46 MBD6 SLC25A37 TOMM70 KRIT1 DDX42 MIR5684 GFM1 TTI1 DDIT3
SLF1 ANKIB1 NR2C1 H2AX RAB11FIP2 CPPED1 EBAG9 CNOT2 ARMH3 USP37 PRR22 MLLT6 DIS3L2 TP53 METTL26 GCC2 MIR616 POLDIP2 AFG1L CLIC1 CLDN7 DNAJC4 NIPAL1 VMA12 CASC2
SNORD54 OSBP MIR3189 ATP6V1A MSH5 CLUH ADM5 C16orf86 MSH5-SAPCD1 IQCH-AS1 ADGRF3 MCRIP2 DNAAF8 NOXO1 GFER LUC7L3 TRIP12 ANKS3 TSLIG2 ABHD14A-ACY1 IFI35 H4C2 ENKD1 GPATCH8 U2AF2
COMMD3-BMI1 P4HB BCL7C FARSA-AS1 C15orf61 LRRC47 ASB13 SUPT4H1 UTP23 PPP1R1B CCDC174 TBX6 CTSW HTRA2 MIR4734 IQCK ARHGAP9 ELP6 COMMD3 RNU6-1144P MIR4448 CCDC27 UCK1 PCBP4 EIF3H
WRAP53 EFNA2 TCEA2 MIR6738 MYL6 SOX18 ZHX1-C8orf76 SLC27A5 HNRNPA1 C2CD2L CBX5 WDR38 AMBRA1 AUP1 AGER MIR4726 LINGO3 MIR6758 TRIP10 MIR762 CCDC47 WDR24 SNORD73B RNU7-193P PTP4A3
ANO8 NPIPB2 RN7SL838P GTPBP3 SNX29 TMEM129 H3C2 MAPK8IP2 GPR108 TACC3 TBL3 CDC123 SNX11 SNORA80E GRIN3B VAMP4 RAC3 OCEL1 NUDT5 CISD3 PPRC1 ANO9 TFB2M C1QBP LETMD1
CNST SERPINH1 RSPH9 SCARNA2 ACADVL SRSF2 CHKB VMP1 MIR7-3HG BMI1 PTRH2 STX18-AS1 CATSPER1 BCAT2 RNA5SP440 STX18 HMBS UCKL1 H4C1 MIR6791 CASS4 RNU6-560P MIR636 NTPCR USP20
H2AC4 FTL LINC01770 CBX1 PHB2 ZBTB7B MIR4736 TRAPPC10 SIGLEC8 EMG1 PTDSS2 SHFL ZHX1 PBXIP1 PAICS PPAT B4GALT2 MFSD11 MIR7-3 CEMP1 GBA2 MIR4492 AMDHD2 SCYL1 ANXA11
RGP1 ANTXR1 SCARNA12 PEX12 VPS28 CATSPER4 C9orf78 VWA1 G0S2 MIR3178 TLE6 MRPL30 WDR90 MITD1 RHOT2 GFOD3P ZNF646 ZNF668 ANKRD40 H3C1 AP2B1 AAAS TXNDC2 LINC01816 LRRC25
SNORD73A JTB JMJD8 ZGLP1 PRR3 KIAA1671 BMF-AS1 SUMO3 LINC01011 NQO2 GADD45GIP1 LRRN4CL PLTP GNL1 QRICH1 CAPZB RNU7-40P ABHD14A RNU6-1273P MIS12 PCNA MIR25 LY6G5C SCNN1D PNISR
HSPBP1 CDS2 MIR4723 SPACA4 YPEL3 FREY1 IER3 CPT1C SUPT5H RPS16 SCRN2 YBX2 HCG25 ZNF629 MIR93 LZTS2 MIR4316 RALA DERL2 FAM3A HNRNPF UPK2 RPS15A APOC1 TPK1
IER3-AS1 SYNGR3 MIR130B MIR141 MRPL55 ACTR3C LAMTOR3 PYCR1 PARD6A COQ5 ACAP1 FLOT1 MIR200C NELFE SKIC2 TAF10 SLC11A2 CLEC17A MIR106B MTMR11 ACD RN7SL237P PIH1D2 LY6G6C MIR200CHG
CNN1 EFEMP2 ZBTB37 USHBP1 ARPP19 EPOR NKAPD1 HKDC1 MIR301B GAPVD1 MIR1199 NCLN NME2 UBE2I MIR223 CDKL3 BCL9L RNU6-223P UBE2B NDST1 BAX LRRC61 METTL13 GAS5 C1orf35
ERLEC1 TPP1 RNF10 PHF13 DDOST FN3K RTEL1-TNFRSF6B RHBDL1 PPP1R15A MOCS1 TM9SF1 SERPINB6 NDST1-AS1 SLC2A4 MIR4470 ANKLE1 TTC21A ATP6V0C MIR608 EIF1 TLN1 CREB3 MIR6853 IQANK1 PBX2
SACK1H YIF1B CHTF8 ASPH SNRPA1 ZNF579 CNKSR1 CNPY2 MIR1236 GORASP1 MIR4664 HAUS1 DYNC2I2 ATP5F1A POMT1 RNU6-218P DRAP1 ASB3 PDPK1 C11orf68 EIF2AK1 STUB1 TMEM97 LRCOL1 ZNF219
ZNF593 TMC8 RN7SL337P TGFBRAP1 SLBP BRSK1 MMP19 ARHGAP33 KLHL21 H2BC4 NXF1 RNF151 ARL6IP1 DYNC2I1 RIT1 LRP12 H2AC6 H1-1 RN7SL353P SNORA7B TTLL12 DLGAP1-AS2 ZNF740 ZFPM2 NUCB1-AS1
ORAI3 MISP3 TMEM230 GSDMD CSAD CCDC57 ZNF616 DHX8 INTS4 RTEL1 MIR612 PEX11B TFAP2A-AS1 SNORA80D ANKRD61 MIR142 MIR3158-1 POGLUT1 LINC00857 RN7SL851P STMN3 CIMIP7 ZDHHC7 C1orf232 PRDX2
TMC6 TMEM39A PIM2 PRSS36 TSGA10IP TMEM234 MIR6505 MAP3K6 COPS4 PHRF1 H4C3 SDR39U1 ERCC4 EFL1 TYW5 NDUFV1 COG3 THOC2 CCDC146 PGGT1B MIR33B UTP4 NDUFV1-DT CA11 SAMM50
YIPF5 SAXO2 MRPS15 CHTOP TOGARAM1 MRPS23 TPRKB SCLY HUS1 EIF3I ATP6V1G2 EIF2B2 LAS1L FBXO30 NDUFS1 KCTD16 SLC39A4 SNORD7 EEF1B2 MIR3940 LRRFIP2 RPL37 KCNK6 GOLGA4 SNHG10
P2RX2 ZNF324 MANEA PIGL LPXN TRAPPC13 ZBED10P SRSF4 ZNF302 MANEA-DT NCAPH2 KMT2B CASP8 CHCHD4 IGBP1 PGD MPIG6B MASTL DUT MAIP1 TMEM43 BABAM2 MALSU1 ETFB SLC7A6
POLRMT MIR6777 ILK TRMT2A S100A13 GALK1 RRP8 SNORA78 PPP4C NFKBIL1 CPSF4 SLC16A3 METTL23 JMJD6 PGAP3 INTS9 UCKL1-AS1 DPAGT1 B3GAT3 RANBP1 CDK5RAP2 RBKS SNHG9 VPS54 PLEKHA4
ATP6V1G2-DDX39B HSP90B1 H2AC21 FAM120C ZNF76 RPS2 BOLA1 ZFP91 HMBOX1 RNU6-823P ZFP91-CNTF TMEM253 YME1L1 MIR3162 MIR6816 SLC25A17 MIIP MIR3652 LMF2 TRIM23 PRICKLE4 SCARNA13 TMEM259 S100A1 IPO4
TMEM250 DDX41 RNU6-2 TRIM7 GLRX5 SLC20A2 ACRBP GAS5-AS1 NCOR1 BRD8 NACC1 IFT70A UBE2K RAB5C SRSF6 OPA1 H2BC3 ATP13A4 NUB1 LGALS2 VCP KIF20A PSME2 NOLC1 CDC45
PCGF2 UFD1 NEK2 HYOU1 ACP4 RNU6-566P PPP1R13L POLR1G H1-6 MIR3175 MIR210HG RNY1P15 SCGB2B2 MIR210 TRMT1 GUCA1B TMEM134 CLPP LINC00205 SLC25A53 FASTKD1 POFUT2 LACTB NUMA1 MIR3618
MIR1306 DGKA TRPT1 SEMG2 RNU6-851P PLGRKT SMIM19 FDX2 RNF31 MIR5695 USE1 SLC34A3 ABCA7 LAMB3 SEMA3G FAM229A H3C3 STMP1 RNU6-628P HLA-DMA BRD2 CFL1 STAT2 ORMDL2 UBA6-DT
TIMCC RBCK1 HMGA1P4 UBA6 KLF16 SNORD51 USF1 HSPE1 HEXIM1 H2AC20 RN7SL862P SARNP SNORA64 BUB3 HSPE1-MOB4 DHDH MSMP S1PR4 RNF224 LRTOMT PNPLA6 AASDH HPCAL1 CKM SNORA41
DNASE1L2 CLDND2 TSPOAP1 GPR37L1 MIR99B NUDT22 MIRLET7E NPM2 WDR74 RNU2-2 SARM1 LINC01134 MIR125A SPACA6 C1orf174 RNU2-23P SPACA6-AS1 CPSF1 SNORD72 PINK1-AS SYCE2 MIR4646 LHFPL7 DPH1 FAM186A
CYSRT1 LY6G6D SNORA10 GHRH ATXN7L3 GPSM3 H2BC21 BABAM1 HPS6 KCTD2 CREBRF AP5Z1 ITGB1-DT C3 CSF1 HMGN4 LY6G6E PIANP C12orf76 GMIP TBL2 CNN2 MRPL18 LINC00315 MIEF1
METTL3 TMX2 YBX1
